Organism: Homo sapiens
Source: Harmonizome dataset Pathway Commons Protein-Protein Interactions
Set type: interacting protein
Association: protein-protein associations from low-throughput or high-throughput protein-protein interaction data
Measurement: association by data aggregation

Genes (241):
ACSL1, ACSL3, ACSL4, AFG3L2, AGPS, AIFM1, AKAP8L, ALDH3A2, ANXA2, APMAP, ARFGEF1, ARFGEF2, ARL8B, ATAD3A, ATAD3B, ATP1A1, ATP1B3, ATP2A2, ATP2B4, ATP5F1A, ATP5F1B, ATP5F1C, ATP5PB, ATP5PO, ATR,
AUP1, B3GNT1, BCAP31, CAD, CANX, CAPRIN1, CCNC, CDK19, CERS1, CLCC1, CLPB, CLPTM1, CLPX, COMT, COPA, COPB1, COPB2, CSTF1, CYB5R3, CYP51A1, DDB1, DDOST, DDX20, DHCR7, DHRS7,
DHRS7B, DNAJA1, DNAJA2, DNAJB12, DPM1, DYNC1H1, DYNC1I2, DYNC1LI1, DYNC1LI2, EGFR, EIF4A1, EMD, EPHX1, ESYT1, ESYT2, FAF2, FANCD2, FAR1, FDFT1, FLT1, GCN1, GDPD1, GLUD1, GNPAT, GOLGA2,
GPAT4, HACD3, HADHA, HAX1, HEATR1, HECTD1, HLA-C, HM13, HSD17B12, HSPA1B, HSPA8, HSPD1, HUWE1, IK, IPO7, IPO8, KLHDC2, KPNA2, LETM1, LMAN2, LMBR1, LPCAT1, LRPPRC, LRRC59, MDN1,
MED12, MED13, MED13L, MED14, MED15, MED16, MED17, MED20, MED23, MED24, MED25, MED26, MED27, MED29, MED4, MED8, MED9, MOGS, MON2, MTCL2, MTDH, MTX1, MYC, NCLN, NDUFS2,
NDUFS3, NIPSNAP1, NLRX1, NOMO1, NOP58, NSDHL, NUP205, NUP210, NUP93, OSBPL8, PGAM5, PGRMC1, PGRMC2, PHGDH, PIKFYVE, POLR2A, POLR2B, PPME1, PPP2CA, PPP2R1A, PPP2R2A, PPP2R3A, PPP2R5D, PPP6C, PPT1,
PRKAR2A, PRKDC, PSMC6, PTGES2, PTOV1, PTPN1, PYCR2, RAB11A, RAB14, RAB2A, RAB4A, RAB5B, RAB5C, RAB6A, RAB7A, RAB8A, RAD23B, RAI14, RDH11, RDH13, RFC3, ROBO4, RPL14, RPL3, RPN1,
RTN4, RUVBL1, S100A9, SACM1L, SCAMP3, SCARB1, SCCPDH, SCFD1, SCO2, SEC22B, SEC61A1, SERPINB12, SLC25A3, SLC25A5, SLC3A2, SLC7A5, SMC1A, SMC3, SPAG5, SPTLC1, SPTLC2, SRP68, SRP72, SRPRB, STT3A,
STT3B, STUB1, SUCLA2, TBC1D15, TBCD, TFRC, TIMM50, TM9SF4, TMC4, TMCO4, TMED9, TMEM161A, TMEM245, TMX1, TNPO1, TOMM70, TOR1AIP1, TRAFD1, TRAP1, TRIM28, TRIP13, TTI1, TUBA1B, TUBA1C, TUBB4B,
TUFM, UBC, UBE3C, UNC45A, VAC14, VAT1, VCP, WRNIP1, XPO1, XPO5, YME1L1, YWHAB, YWHAE, YWHAG, YWHAQ, YWHAZ

Gene set: KIAA1524
KIAA1524.  (NCBI Entrez Gene Database, 57650)
Link: http://www.ncbi.nlm.nih.gov/gene/57650
